Organism: Homo sapiens
Source: DisGeNET, all sources
Class: Disease or Syndrome

Score 0.3 or more (3):
- RPS19 (ribosomal protein S19)
- EPO (erythropoietin)
- ADA2 (adenosine deaminase 2)

Score 0.1 to 0.3 (2):
- RPL5 (ribosomal protein L5)
- DIPK1A (divergent protein kinase domain 1A)

Score below 0.1, mostly text-mined (7):
RPS19, RPL11, RPS7, TP53, GABARAPL2, GABARAPL1, DBA2

Disease: Diamond-Blackfan Anemia 1
UMLS: C2676137
